Organism: Homo sapiens
Source: Harmonizome dataset CCLE Cell Line Gene CNV Profiles
Set type: cell line
Association: gene-cell line associations by copy number variation of gene across cell lines
Measurement: copy number variation by microarray

High copy number (103):
TSHR, KIR3DL1, FARS2, KIR2DL4, ERVV-2, MSI2, FGFR3, TACC3, CREG2, RFX8, SNORD89, CNOT11, RNF149, MIR5696, MGAM, ZNF705G, KDELR1, SYNGR4, NTN5, DBP, CA11, SPHK2, RPL18, SPACA4, SACK1E,
FUT2BP, BCAT2, EMP3, CABP5, PLA2G4C, TMEM143, ODAD1, ZNF114, C19orf73, LIN7B, CARD8-AS1, LIG1, CYTH2, NUCB1, LMTK3, SNAR-G2, NTF4, CGB2, CGB1, SNAR-G1, CGB7, CGB8, CGB5, SNAR-C4, SNAR-C3,
SNAR-C2, SNAR-A1, SNAR-C1, SNAR-A12, SNAR-C5, SNAR-A13, SNAR-A2, FTL, BAX, DHDH, TPRX1, SULT2A1, CRX, KCNJ14, GRWD1, GRIN2D, RASIP1, MAMSTR, HSD17B14, FUT1, IZUMO1, FUT2, FGF21, ELSPBP1, HRC,
PPFIA3, TRPM4, CARD8, SNRNP70, CGB3, RUVBL2, LHB, KCNA7, GYS1, EHD2, BSPH1, MIR3190, MIR3191, SELENOW, MEIS3, DHX34, PLEKHA4, PPP1R15A, C5AR2, C5AR1, MIR4324, BBC3, INAFM1, CCDC9, BICRA,
TCAF2, TULP2, LOC728323

Low copy number (618):
OR1K1, OR5C1, LINC00235, MIR5587, CAPN15, PRR35, NHLRC4, MIR3176, PIGQ, ACAA2, SCARNA17, CXXC1, CFAP53, MBD1, CROCCP2, RAB11FIP3, RC3H2, MAP3K15, PDCL, LMX1B, MIR4320, SKA1, NBPF1, SHB, STIL,
CNBD1, SNX29P1, KDR, LMO7, ARSF, FGF7P3, ABCG2, CDR2, NPIPB5, SMG1P1, RRN3P3, PEX14, NPHP3-AS1, CALCRL, POLR3E, LIN52, CCDC144BP, FAM106A, LRRC77P, PDCD10, SERPINI2, ZBBX, GOLIM4, MEIOC, CCDC43,
TFEC, SERPINI1, WDR49, OR2T2, FZD2, MLST8, PGP, DNASE1L2, BRICD5, MIR940, MIR4717, ECI1, E4F1, RNPS1, MIR3677, SNORD60, MIR3180-5, MIR4516, RAB26, SNORA64, RPS2, SNORA10, SNHG9, SNORA78, ZNF598,
RPL3L, SYNGR3, NPW, NDUFB10, MSRB1, RNF151, GPATCH8, LOC652276, FLJ42627, FAHD1, MEIOB, MIR3177, ERVK13-1, HS3ST6, MIR3178, ATP6V0C, TBC1D24, AMDHD2, NTN3, CEMP1, TEDC2, ABCA17P, CCNF, ABCA3, CASKIN1,
TRAF7, PKD1, MIR1225, NTHL1, NHERF2, KCTD5, PDPK1, GFER, NOXO1, TBL3, GSTM2, ZNF14, LINC00254, HAGH, SPSB3, NUBP2, IGFALS, JPT2, USP32P2, NKAIN2, PRSS27, SRRM2-AS1, TSC2, LOC390705, GNPTG,
UNKL, UQCC4, TSR3, CCDC154, BAIAP3, ASAH2, SOX8, MRO, LMF1, FBXL16, ANTKMT, HAGHL, METRN, CCDC78, CIAO3, C1QTNF8, PRSS21, ZG16B, FLYWCH2, PRSS41, PRSS33, PRSS30P, ELOB, SRRM2, PRSS22,
SSTR5-AS1, SSTR5, VASN, CLCN7, TMEM204, UBE2I, EME2, MRPS34, NME3, TASP1, PRR25, GNG13, WDR24, MIR708, MIR5579, METTL26, MCRIP2, WFIKKN1, ZSCAN10, CLDN6, TNFRSF12A, CLDN9, HCFC1R1, MMP25, LOC100128770,
BICDL2, THOC6, PKMYT1, PAQR4, KREMEN2, GREP1, FLYWCH1, CORO7, LGALS9C, CRAMP1, MAPK4, TPSB2, TPSAB1, RHBDL1, DPP10, GLIS2, PAM16, IL32, ZNF205, ZNF213, ZNF205-AS1, INPP4B, CORO7-PAM16, PTX4, MAPK8IP3,
JMJD8, STUB1, LINC01630, MEX3C, MIR662, WDR90, LOC100507501, TFAP4, RHOT2, TPSD1, ZNF200, OR1F2P, OR1F1, ZNF263, ZNF75A, LINC00921, TIGD7, LOC729737, DECR2, ME2, CHTF18, MSLN, CROCC, MEFV, ZNF174,
OR2C1, ZSCAN32, MTRNR2L4, IFT38, C16orf90, TELO2, IFNA8, EGFEM1P, IFNA1, MIR31, SLX4, NLRC3, ZNF597, NAA60, ADCY9, IFT140, MYO5B, TOLLIP-DT, MUC2, TOLLIP, MUC6, NME4, PGAP6, LOC100134368, IFNE,
SRL, IFI6, FGR, SRM, EXOSC10, ATP13A2, SDHB, MTOR-AS1, ANGPTL7, MTOR, PADI6, TAS1R2, ALDH4A1, MIR4695, PADI4, MUC5B, SIGIRR, PKP3, MRPL28, PRAMEF17, FLRT3, MYOM3, PRAMEF16, LOC100288069, RAB40C,
PIDD1, SNORA52, SLC25A22, CEND1, RPLP2, TSPAN4, POLR2L, LOC171391, CHID1, GATD1, MIR378F, PNRC2, EPS8L2, AP2A2, NBL1, CD164L2, GPATCH2, MASP2, TARDBP, GPR3, IFNLR1, LRRC56, RASSF7, LMNTD2, HRAS,
FBXO2, FBXO6, UBIAD1, EMC1, MAD2L2, FBXO44, DISP3, KLHDC7A, NIPAL3, FAM43B, GRHL3, SRRM1, IFFO2, PLA2G2D, CAMK2N1, RNF186, MUL1, LINC01141, PLA2G2E, OTUD3, LOC100506730, MRTO4, UBXN10, PLA2G2F, PLA2G2C,
VWA5B1, SYTL1, LOC644961, TMEM222, LOC391003, PRAMEF19, HMGCL, LYPLA2, GALE, FUCA1, CNR2, SPEN-AS1, RPL21P28, PRAMEF20, HBQ1, HBA2, HBM, HBA1, LOC100506082, OR51F1, IL22RA1, ELAC1, NLRP6, UBR4, CD151,
PNPLA2, CRACR2B, SRSF10, HNRNPR, ZNF436-AS1, ZNF436, TP53TG3D, PGGHG, IFITM5, CIROZ, NECAP2, MICOS10, UQCRHL, MICOS10-NBL1, FCN3, MAP3K6, RNH1, AHDC1, WASF2, LOC284632, MIR210, MIR210HG, LOC143666, SCT, IRF7,
CDHR5, CROCCP3, HTR6, PADI2, DRAXIN, SLC66A1, AKR7A2, ACTL8, HP1BP3, RCAN3AS, RCAN3, SH2D5, CDA, STPG1, KIF17, PINK1, OR51E2, OR52I2, OR52I1, TRIM68, OR51D1, AKR7A3, OR52K1, TRIM21, PLA2G2A,
SNRNP25, POLR3K, RCC2, PADI3, WDTC1, RPL11, ELOA, ID3, ELOA-AS1, PITHD1, ASAP3, PTDSS2, MIR4632, RNU6-48P, CFAP107, OR52B4, DHRS3, AADACL4, RRM1, NPPA, NPPB, NPPA-AS1, KIAA2013, OR51F2, OR51T1,
OR52R1, OR51S1, OR51G1, OR51G2, SLC9A1, PDPN, OR51E1, TMEM80, RBM44, HTR1D, DNASE1, SRARP, IFITM2, IFITM1, IFITM3, DRD4, SZRD1, TEX46, PHRF1, ARHGEF10L, MTHFR, AGTRAP, DDOST, OR52K2, OR52M1,
AKR7L, E2F2, SELENON, LOC646471, MTFR1L, AUNIP, PAQR7, RUNX3, PSMD13, PRAMEF12, AADACL3, ANO9, CLCN6, LUC7L, MIIP, TNFRSF1B, SYF2, RPUSD1, ZBTB17, RSRP1, IFT54, DDI2, SLC25A34, FBLIM1, DFFA,
MIR5009, ESPNL, SCLY, HES6, LOC643387, PER2, LOC151174, CPLANE2, ARHGEF19, PLEKHM2, EPHA2, MST1L, C1QA, EPHA8, ZBTB40, MIR4684, DEAF1, LDLRAP1, TENT5B, TRNP1, WNT4, PADI1, LDLRAD2, TNFRSF8, MIR3917,
STMN1, LOC100506801, C11orf40, PLA2G5, AGMAT, SLC30A2, TRIM63, MFAP2, TCEA3, CLIC4, PDIK1L, FAM110D, ZNF593, CNKSR1, CATSPER4, SH3BGRL3, CEP85, PDIA2, ARHGDIG, RAP1GAP, HBZ, CORT, CENPS, CENPS-CORT, PGD,
SPEN, OR52J3, OR52E2, MMP26, OR51L1, TMEM82, HBB, HBBP1, HBD, TALDO1, OR52A1, OR52A5, HBE1, KLHL30, DNAJC16, ILKAP, MIR3115, KDM1A, CASZ1, FBXO42, C1QC, MIR4253, ASCL3, EXTL1, BET1L,
RIC8A, SIRT3, KDF1, LINC00339, CDC42, ALPL, EIF4G3, PAX7, PAFAH2, MPG, NCMAP, TMCO4, NPRL3, CD52, UBXN11, TRAP1, PLOD1, CTRC, CASP9, CAPZB, EFHD2, MACO1, MFN2, LRRC38, B4GALNT4,
CIMAP1A, MST1P2, OR51V1, HBG1, MAN1C1, TMEM51-AS1, RPS6KA1, MIR1976, SFN, NUDC, FARP1, ZDHHC18, PIGV, HMGN2, RHBDF1, CELA2B, RBP7, NMNAT1, LZIC, CTNNBIP1, CRYBG2, RGS11, FHAD1, PIK3CD-AS1, PIK3CD,
UBE2F, RAMP1, NR0B2, GPN2, GPATCH3, MDS2, DHDDS, USP48, CELA3B, TMEM50A, PRSS3P2, UBE4B, ZNF683, LIN28A, FAM234A, AXIN1, UBE2F-SCLY, NBPF3

Gene list: RT4
Human urinary bladder transitional cell carcinoma; established from a recurrent well-differentiated transitional papillary tumor of the urinary bladder (clinical stage T2, histological grade G1, treated with gold grains 2 years earlier and diathermy after recurrence 10 months later) of a 63-year-old man in 1968. (BRENDA Tissue and Enzyme Source Ontology, BTO_0002870)
